Organism: Homo sapiens
Source: DSigDB
Evidence: approved drug, ChEMBL activity

Targets (2):
- KCNH2 (potassium voltage-gated channel subfamily H member 2): Potency 3548.1 nM
- SLC5A7 (solute carrier family 5 member 7): IC50 208.45 nM; IC50 120.63 nM

Compound: Dobutamine hydrochloride
